# lissencephaly

Organism: Mus musculus
Source: Rat Genome Database disease ontology annotations
Evidence codes: IAGP association of genotype and phenotype; ISO sequence orthology

A congenital nervous system abnormality characterized by the absence of folds in the cerebral cortex and caused_by defective neuronal migration during the 12th to 24th weeks of gestation.

Genes annotated directly (46):
- Actg1 (actin, gamma, cytoplasmic 1): ISO from ClinVar PMID:25741868
- Armc9 (armadillo repeat containing 9): ISO from ClinVar PMID:17576681
- Arx (aristaless related homeobox): IAGP from MouseDO; ISO from ClinVar PMID:25741868
- Aspm (abnormal spindle microtubule assembly): ISO from ClinVar PMID:19028728
- Basp1 (brain abundant, membrane attached signal protein 1): ISO from ClinVar
- Ccnd2 (cyclin D2): ISO from ClinVar PMID:25741868
- Celsr1 (cadherin, EGF LAG seven-pass G-type receptor 1): ISO from ClinVar PMID:25741868
- Cep85l (centrosomal protein 85-like): ISO from ClinVar PMID:25741868
- Col4a2 (collagen, type IV, alpha 2): ISO from ClinVar PMID:22209247
- Ctdp1 (CTD phosphatase subunit 1): ISO from ClinVar PMID:14517542
- Ctnna2 (catenin alpha 2): ISO from CTD PMID:30013181
- Ctu2 (cytosolic thiouridylase subunit 2): ISO from ClinVar PMID:25741868
- Dag1 (dystroglycan 1): IAGP from MouseDO
- Dcx (doublecortin): IAGP from MouseDO; ISO from ClinVar PMID:11175293
- Dync1h1 (dynein cytoplasmic 1 heavy chain 1): ISO from ClinVar PMID:21076407
- Ecel1 (endothelin converting enzyme-like 1): ISO from ClinVar PMID:28492532
- Ercc4 (excision repair cross-complementing rodent repair deficiency, complementation group 4): ISO from ClinVar PMID:17183314
- Gys2 (glycogen synthase 2): ISO from ClinVar PMID:28492532
- Kat6b (K(lysine) acetyltransferase 6B): ISO from ClinVar PMID:22265014
- Kcnh1 (potassium voltage-gated channel, subfamily H (eag-related), member 1): ISO from ClinVar PMID:25741868
- Kif2a (kinesin family member 2A): ISO from ClinVar PMID:25741868
- Lamb1 (laminin B1): ISO from CTD; ISO from ClinVar PMID:25741868
- Lonp1 (lon peptidase 1, mitochondrial): ISO from ClinVar PMID:25741868
- Lztr1 (leucine-zipper-like transcriptional regulator, 1): ISO from ClinVar PMID:24362817
- Macf1 (microtubule-actin crosslinking factor 1): ISO from ClinVar PMID:30471716
- Mecp2 (methyl CpG binding protein 2): ISO from ClinVar PMID:25741868
- Myh11 (myosin, heavy polypeptide 11, smooth muscle): ISO from ClinVar PMID:18391202
- Nde1 (nudE neurodevelopment protein 1): ISO from CTD; ISO from ClinVar PMID:18391202
- Nusap1 (nucleolar and spindle associated protein 1): ISO from ClinVar PMID:25741868
- Pafah1b1 (platelet-activating factor acetylhydrolase, isoform 1b, subunit 1): IAGP from MouseDO; ISO from CTD; ISO from ClinVar PMID:10441340 | severity, ISO PMID:11115846
- Pdzd2 (PDZ domain containing 2): ISO from ClinVar PMID:25741868
- Pex5 (peroxisomal biogenesis factor 5): ISO from ClinVar PMID:25741868
- Pomgnt1 (protein O-linked mannose beta 1,2-N-acetylglucosaminyltransferase): ISO PMID:17559086
- Pomt1 (protein-O-mannosyltransferase 1): ISO PMID:17559086
- Pomt2 (protein-O-mannosyltransferase 2): ISO PMID:17559086
- Reln (reelin): ISO from ClinVar
- Rttn (rotatin): ISO from ClinVar PMID:25741868
- Stx7 (syntaxin 7): ISO from ClinVar PMID:26395554
- Tmtc3 (transmembrane and tetratricopeptide repeat containing 3): ISO from CTD
- Tuba1a (tubulin, alpha 1A): IAGP from MouseDO; ISO from ClinVar PMID:17218254; ISO PMID:17584854; 1 more
- Tubb2b (tubulin, beta 2B class IIB): ISO from ClinVar PMID:23001566
- Tubb3 (tubulin, beta 3 class III): ISO from ClinVar
- Tubb5 (tubulin, beta 5 class I): ISO from ClinVar PMID:25741868
- Tubg1 (tubulin, gamma 1): ISO from ClinVar PMID:25741868
- Usp14 (ubiquitin specific peptidase 14): ISO from ClinVar PMID:25741868
- Wdr81 (WD repeat domain 81): ISO from ClinVar PMID:25741868

Further genes annotated to more specific terms (32):
Nkx2-5, Crppa, Pomgnt2, Trp73, B4gat1, Katnb1, Actb, Pidd1, Tubgcp2, Aqp4, Cdk5, Gmppb, Fkrp, Tspan1, Hic1, B3galnt2, Ywhae, Rxylt1, Cpap, Pms2, Mnt, Pomk, Cacnb1, Cit, Large1,
Myo1c, Col4a1, Ep300, Ddx3x, Fktn, Cradd, Dph1

Identifier: DOID:0050453
Synonyms: agyria; broad gyri of cerebrum; ILS; large gyri of cerebrum; lissencephalia; Lissencephalies
Parent terms: is a congenital nervous system abnormality; is a Malformations of Cortical Development, Group II
Child terms with annotated genes: Baraitser-Winter syndrome (2); Miller-Dieker lissencephaly syndrome (6); Norman-Roberts syndrome (1); primary ciliary dyskinesia 47 and lissencephaly (1); autosomal recessive intellectual developmental disorder 34 (1); autosomal recessive intellectual developmental disorder 75 (1); complex cortical dysplasia with other brain malformations 15 (1); lissencephaly 9 with complex brainstem malformation (1); lissencephaly 10 (1); leukoencephalopathy with variable cortical brain malformations and/or hydrocephalus (1); lissencephaly 7 with cerebellar hypoplasia (1); lissencephaly 3 (4); lissencephaly 8 (1); microlissencephaly (5); lissencephaly 1 (4); X-linked lissencephaly 2 (1); X-linked lissencephaly 1 (2); Lissencephaly and Agenesis of Corpus Callosum (1); Cobblestone Lissencephaly (22); Classical Lissencephalies and Subcortical Band Heterotopias (3)
